CCDC78 (Homo sapiens): relations recorded in curated interaction databases

CCDC78 interacts with BRK1 (BioGRID) [PMID 33961781]; CASS4 (IntAct) [PMID 31413325]; CORO1A (BioGRID) [PMID 33961781]; HEY1 (BioGRID) [PMID 27129302]; INCA1 (IntAct/BioGRID) [PMID 32296183].